Organism: Bos taurus
Source: Gene Ontology annotations
Aspect: biological process
Further genes annotated only to more specific terms: 317
Evidence codes: IEA electronic annotation

Genes annotated directly (2):
- DUSP10 (dual specificity phosphatase 10): involved in, IEA
- QKI (QKI, KH domain containing RNA binding): involved in, IEA

GO term: regulation of cell development
Any process that modulates the rate, frequency or extent of the progression of the cell over time, from its formation to the mature structure. Cell development does not include the steps involved in committing a cell to a specific fate.
Identifier: GO:0060284
Parent terms: is a regulation of cell differentiation
Regulates: regulates cell development
Child terms with annotated genes: positive regulation of cell development (171); negative regulation of cell development (81); regulation of skeletal muscle fiber development (6); regulation of neurogenesis (117); regulation of cardiac muscle fiber development (1); negative regulation of respiratory burst involved in inflammatory response (1); regulation of chondrocyte development (3); regulation of establishment of blood-brain barrier (1); regulation of endothelial cell development (9); regulation of cell maturation (20); regulation of hemopoiesis (170); regulation of intestinal epithelial cell development (1); regulation of oogenesis (1); regulation of type B pancreatic cell development (1)
